Organism: Homo sapiens
Source: Harmonizome dataset GO Biological Process Annotations 2025
Set type: biological process
Association: gene-biological process associations from curated gene annotations
Measurement: association by literature curation

Genes (66):
MCL1, WNK1, WASHC1, BMF, EIF4G3, BCL2, SIRT2, SNRNP70, PTPN22, MTOR, TSC1, FOXK2, VHL, MAGEA6, SMCR8, RASIP1, PIK3CA, IL10RA, SOS1, SLTM, FOXK1, LEPROT, IL10, AKT1, PINK1,
KIF25, RRAGD, EIF4G1, DAPL1, TAB2, TAB3, ZKSCAN3, TLK2, ERFE, EP300, RRAGB, EIF4G2, GOLGA2, NRBP2, MAGEA3, TRIM27, WDR6, NUPR1, SNCA, USP36, MLST8, LEP, MTMR9, KDM4A, RPTOR,
CPTP, RUBCN, RRAGC, EIF4E, LZTS1, CTSA, RRAGA, STAT3, QSOX1, DNPEP, TREM2, KLHL22, TBC1D14, BCL2L1, LRRK2, STK38L

Gene set: negative regulation of autophagy
Any process that stops, prevents, or reduces the frequency, rate or extent of autophagy. Autophagy is the process in which cells digest parts of their own cytoplasm. (Gene Ontology, GO_0010507)
Link: http://amigo.geneontology.org/amigo/term/GO:0010507
